Disease: Eosinophilic otitis media
Species: Homo sapiens
Database: DisGeNET, all sources
UMLS: C4727981
Class: Disease or Syndrome

Score below 0.1, mostly text-mined (7):
IL5, IFNA2, LGALS9, MPO, CCL5, CCL11, TSLP
